Transcription factor: POU3F2 (POU class 3 homeobox 2)
Species: Homo sapiens
Database: ChEA3 tissue library, colon
Content: genes co-expressed with the factor in samples of this tissue

Co-expressed genes (300):
SYT4, SOX2, MYT1, PRDM13, ZIC1, HES6, TUBB2B, DLL3, NSG2, CRMP1, TAGLN3, TMSB15A, SCRT1, SCRT2, PHF21B, SOX3, DCX, KCNH8, CACNG7, CAMKV, FNDC5, NKAIN1, FAM181A, PLPPR3, CELF3,
RP11-216N14.5, GDF3, GPC2, GDAP1L1, FGFBP3, TRAPPC13P1, MYCN, SEMA5B, SLC32A1, TUBA1A, NHLH1, HES5, MEGF10, RHBDL3, DPYSL4, BTBD17, DRD2, DPYSL5, IGLON5, TTYH1, STMN4, ELAVL3, NEUROD4, SPSB4, UNCX,
HOXC10, MAP2, ADGRA1, PAX7, BSN, P2RX3, PAX3, IGDCC3, IRX1, PTPRZ1, NCAN, GNG3, DCC, LHX1, PAX6, PCDHA3, SLC6A5, IGFBPL1, VANGL2, TMEM196, MAP6, CNTN2, RCOR2, NKAIN4, FZD10,
FABP7, SLIT1, CELSR2, POU3F3, ZIC4, SP9, MAGEL2, LRRC4B, CRABP1, TMEM151B, ACTL6B, ROBO3, KIF1A, GPR50, GSX2, LBX1, PDZD4, CRB2, NEUROG1, SEPTIN3, WNT7A, CCDC184, CHRNA4, INA, CNTFR,
STMN2, LAMP5, GAP43, KRT6A, ZIC3, NES, SLC17A6, PTF1A, CPLX2, SDK2, ST8SIA2, APC2, ARK2C, APLP1, MSI1, NXF2, KIF5C, NCAM1, NXF2B, NEUROG2, CALML3, DLX5, SCGB1D2, RFX4, KIF5A,
DLGAP1, LRRN1, PCBP4, GPR173, CRYGC, CRYGD, SYT2, XKR7, OBP2B, PCDH8, MAGED4B, TKTL1, POU4F1, CRYGFP, MEX3A, TENT5D, CRYGEP, WNT7B, GAD2, ATP1A3, SYP, BRSK1, H2BC14, RP11-627D16.2, SLC7A3,
SLITRK1, NUDT10, MGAT5B, MLLT11, AC023347.2, CCDC140, CSRNP3, ASTN1, AC012512.1, CPSF4L, LHFPL1, INSM1, RP3-403A15.5, SOX1, PIANP, HOXB1, SORCS3, SCUBE2, BEX1, NHLH2, SBK1, IRX3, NACAD, FBLL1, SALL2,
RAB3C, CTNND2, GRIA2, RND2, CERS1, PLP1, PPP1R17, SOX14, GNG4, MAPK8IP2, ELAVL4, RAB6B, CA8, H3C11, GPM6B, RGMA, ROBO2, FIMP1, RP11-432M8.21, AQP4, NKD1, C6orf118, KCNJ9, H1-9P, HRH3,
STOX2, CHRNB2, ARHGAP33, EFNB3, GSX1, DNMT3B, RARB, KCNC1, NTRK2, CENPVL1, RP11-141O19.1, RGS8, RP11-432M8.19, ZNF423, MTCL3, OBP2A, MAPK8IP1, RP11-546B8.6, KREMEN1, LIN7A, LRRC55, DBX2, LHX5, MAGED4, H2AC16,
SYT11, FAM131B, CCDC160, PCDHB3, AC119403.1, NREP, SALL1, DNER, RAP2A, H4C14, TLCD3B, RP1-81D8.4, MSANTD3-TMEFF1, HDAC6, ASIC4, RP11-315O8.1, FAM219A, TFAP2B, NME1P1, ADAMTS18, INHBB, PNMA8A, ZDHHC22, PAK3, RIMS3,
DISP3, SCG3, TUBB3, PJA1, AFF2, WASF3, CACNG4, OTP, HTR2C, SV2A, TMEM185AP1, SCG2, CNTN1, MAGED1, ID4, DNAH9, LLGL1, H3C12, FEZ1, SERF1AP1, SRRM4, GDI1, CELSR3, PRR36, CNIH2,
GABRA3, TAFA5, EPHB1, GAREM2, SHISA7, NUDT11, KLHDC8A, HORMAD1, EPHA3, SLC1A2, BRSK2, CNTNAP5, MEIS3, PCDHA11, ANOS1, TUBB, MORC1, VSTM2L, RP5-1059H15.1, FZD1, OBSL1, HMGN1P16, HS6ST1, CTSLP4, CYCSP6
